Organism: Arabidopsis thaliana
Source: Gene Ontology annotations
Aspect: biological process
Evidence codes: IDA direct assay; IEA electronic annotation; IMP mutant phenotype

Genes annotated directly (5):
- CCR1: involved in, IDA PMID:31812689; IEA
- DBP1 (DNA-binding protein phosphatase 1): acts upstream of or within, IMP PMID:20508138
- GR-RBP2 (glycine-rich RNA-binding protein 2): involved in, IDA PMID:31812689; IEA
- GRP4 (glycine-rich RNA-binding protein 4): involved in, IDA PMID:31812689; IEA
- GRP7 (cold, circadian rhythm, and rna binding 2): involved in, IDA PMID:31812689; IEA

Further genes annotated to more specific terms (11):
AT1G56190 AT3G61560 AT5G21100 AT5G21105 CRT1 LSP1 MPB2C RPP8 SAG101 TIP TOR

GO term: regulation of defense response to virus
Any process that modulates the frequency, rate or extent of the antiviral response of a cell or organism.
Identifier: GO:0050688
Synonyms: regulation of antiviral response
Parent terms: is a regulation of response to biotic stimulus; is a regulation of defense response; is a regulation of response to external stimulus
Regulates: regulates defense response to virus
Child terms with annotated genes: negative regulation of defense response to virus (5); regulation of defense response to virus by host (6)
